# abnormal periocular region morphology

Organism: Xenopus laevis
Source: Xenbase phenotype annotations

Any unspecified morphological anomaly of the periocular region, such as, for example, abnormal shape or colour.

Genes whose perturbation gives this phenotype (2):
- atp6v0c.L (ATPase, H+ transporting, lysosomal 16kDa, V0 subunit c L homeolog): mRNA injection PMID:21761475
- atp6v0c.S (ATPase, H+ transporting, lysosomal 16kDa, V0 subunit c S homeolog): mRNA injection PMID:21761475

Identifier: XPO:0102296
Synonyms: abnormal morphology of periocular region
